Organism: Homo sapiens
Source: Harmonizome dataset TISSUES Text-mining Tissue Protein Expression Evidence Scores
Set type: tissue
Association: protein-tissue associations from automated text-mining of biomedical literature
Measurement: association by text-mining

Genes (654):
IL6, INSR, IL6R, ANXA5, BCL2L1, STAT3, CD38, FGFR3, INS, CASP3, INA, CCND1, BAX, IFNA1, IGF1, AKT1, CNTN5, ITGA5, BIRC5, TNFSF10, GHR, NOP2, BCL2L11, CASP8, SDC1,
JAK2, USHBP1, TP53, XIAP, JAK1, CD79A, ZNF287, NR3C1, TOGARAM1, UBE3C, CASP9, CDKN2A, CD40, CCND2, HSP90AA1, LSM2, BCL2, PSMA5, DIABLO, XBP1, IRF4, ITGA4, CRBN, PARP1, CD19,
PAX5, MYEOV, HRAS, MTOR, PIMREG, IGF1R, NFKBIA, CD44, TUBBP5, BST2, C1orf35, ALB, CDKN1A, TUBBP1, MCL1, NCAM1, DEPTOR, IL2, MAFB, IDE, LPO, STAT1, ICAM1, CDK6, TNFRSF11B,
FN1, PSMB5, OSM, SLAMF9, RPL9, NRAS, XAF1, VEGFA, MAF, CDK9, GLUL, TACR1, IGHV3-30, NBPF10, CARD14, KRAS, EIF4EBP1, CDKN2C, CDK4, PRDM1, KLRK1, TNFSF13B, HDAC9, JAG2, FASLG,
SRC, PTPN11, ZFYVE16, TYK2, NBPF8, CD40LG, CD9, RPS6KB1, LYN, IL6ST, HSP90B1, CSF2, CXCL12, JUN, IFNAR2, TNFRSF10B, TMEM11, LGALS7, UBA6, BIRC2, CCNB1, TXNIP, ABCG2, CD79B, ABCB1,
TAC1, DEFB105B, COPS3, CD226, NCCRP1, ZKSCAN3, CDK2, FANCD2, MAP1LC3B, IL11, CD34, TNF, PRL, BANF1, COL21A1, WSB2, CD22, CHEK1, FCRL4, BUD23, PAX2, CD82, HLA-B, ITGAL, PSMB3,
TNFSF11, NSD2, AURKA, IGHV1-2, PSMB2, ASF1B, DDIT3, NME7, CDKN1B, CDC25A, MAGEC1, SFRP2, SKA1, TLR9, CIITA, UNC50, ARL14, CD74, CD52, BAZ1B, B2M, FRZB, MAP3K20, HLA-A, MYC,
DNAJB4, DAZAP2, IKBKB, MET, DSCR8, TG, CMTM5, GABARAP, IFNAR1, CD4, CD27, KCNRG, EBNA1BP2, CD81, PSMB7, MAPK3, SYT12, DEPDC1, TRAF4, BCR, ODC1, NOTCH1, ACTB, H3-7, TNK1,
TNFAIP3, H3-3A, H3-3B, IRS1, IL4, IGF2, EZH2, TF, SYT11, HPSE, CASP2, ACTG1, UBE2D3, FAS, DNTT, KDM1A, NUP155, FCER2, IRF2, MAGEA1, IGLV7-43, CXCL9, CD58, FLRT2, RPS27,
SAMSN1, PTPRD, ITGB7, ENC1, PTPN12, OR5AC2, MCC, DNMT1, HBEGF, DKK1, IL10, CCL3, EIF2AK3, RB1, IGH, PTEN, GALNT2, TXNRD1, MAGEA3, VCAM1, IL1B, CDR2, GNGT1, CKS1B, SLC2A11,
CDC42SE2, CFLAR, USP8, NBEA, BDNF, GRB2, GLB1, CTRL, PNMA6A, HLA-C, GPR135, IFNLR1, CARD10, H2AX, IL7, CILK1, BLOC1S2, ZNF521, CDK19, MMP9, FGD1, DNAJA1, CCNE2, LIFR, BMP6,
LY6E, TFRC, MAPK8, TGFB1, CD86, GADD45A, RAB8B, EPX, TRAP1, SPIB, IL9R, RPS15, FDPS, HSPA6, LTA, PIM2, BCAS3, AIFM1, IL5, SPA17, CSAG2, CSAG3, PRAME, PRKCB, MMP2,
ZHX2, STAT2, MGAT4B, CKAP2, SLC5A5, VAV1, ZNF185, CXCL16, CMAHP, CNTFR, NECTIN2, CEACAM6, TLR1, KREMEN1, PLAT, TNFRSF1A, PRF1, FGFR1, TERT, NOG, CD70, IGBP1, COG1, COBL, HIRA,
OR10A4, GH2, AURKB, ADAM9, CIAPIN1, CXCR4, MGAT4A, DDB1, TRAF3, IDI1, CASP4, CD33, HLA-E, TYRO3, DAPK2, KDM4B, ANXA2, XPO5, DNMT3B, SFRP1, ICAM3, P2RX7, WWOX, FUT4, KLRC2,
SOST, PLAU, GALNT1, JAG1, ANXA8, SOX4, FLT1, CDC20, GPX7, IFNA2, PTAFR, LSM1, NUAK1, DDT, PVR, CD72, TIMP2, GNG8, FCMR, IGHV4-34, SSX4B, SSX4, CCR4, IL12RB2, IGHV5-51,
PTMS, HLA-DRB4, TGM6, DNMT3A, CD320, SLAMF6, SCYL1, FDFT1, TACR2, PTPN6, CRKL, TANK, CD99, HNRNPK, PRSS3, RRAD, TNFRSF10C, IL2RG, IQGAP1, GRIN3B, SIVA1, LILRB1, MBOAT2, HSPA1L, MIRLET7B,
NLE1, GLRX2, PDIA6, SPTA1, TNFAIP8, PTK7, SSX1, APAF1, CES2, ULBP2, NEIL1, MAN1A1, FGR, GH1, CD1D, CALCOCO2, CSF2RA, TRAF6, ZFP36, TRIM24, CRB1, CTRC, DPP8, SLPI, TNFRSF10A,
IFNL1, CYP2R1, HPRT1, IGLV2-14, POLK, P4HB, PDZK1IP1, HSD17B1P1, PPIB, GBE1, ST3GAL4, LOXL1, IGLL5, MTSS1, CKMT1A, CCND3, RELA, SEM1, CKMT2, HDAC8, CASP7, CSPG5, CKMT1B, SRRM1, LGALS1,
ST6GAL1, PCLAF, KLK15, CCL5, DDX21, PTBP1, DMPK, B4GALNT1, LMAN1, BDKRB1, LTB4R, KIF11, SYK, ZFPM1, CDR1, FEN1, CKB, NR0B2, BDKRB2, ACVR1, C4A, CYP2C19, CST3, FADD, MCRIP2,
RAB25, HADH, ACVR2A, KRT6A, TP63, CD8B, FCGRT, PPY, APEH, PDCD5, CKM, MAPRE2, ADO, UBD, RBPJ, CD80, CEACAM1, ITGAD, AMD1, HDAC6, FER, PPIA, ACR, LDHC, VPS11,
CCR5, UBA1, RHCE, GSS, RHOD, TPPP, PIAS3, DLC1, STAT5B, RPL32, RASSF1, CSF1, TOP3A, PLA2G2A, GPR55, CCL19, AHR, LPL, TLR3, LAMC1, HSPH1, HRK, LATS1, CTLA4, ZNF224,
SCGB1D1, CENPE, CYP27B1, MGAT5, THRA, ADAM17, DUSP5, CASP6, ADAMTS2, TLR8, AGPAT2, RNASE3, CFH, PSMB10, RNASEH2A, SAG, CYCS, SNHG12, BAG2, ADRB1, PRMT1, PPP1R12A, MGMT, RHD, TXN2,
MYCN, CYP7A1, GCG, UBE2D2, LDHA, SERPINB6, GRM8, IL1A, STX3, CD47, ASPM, SDC2, HMGA2, F8, VDR, ITGB2, ATG5, PXN, AFF1, PSMC6, RHOA, GRIA4, TSKU, GLIS2, MCAM,
NPTN, TIMP1, LALBA, CHD4, CDC25C, IGKV3-20, KITLG, HSP90AB1, IRS2, VEGFC, NTF4, DEFB1, ID1, ANPEP, ATF4, CBL, HDAC1, SUV39H1, EZR, SMYD3, YES1, CCL11, PRLR, RAPGEF1, LRP5,
WNT3, PTPN13, HNRNPA1, ATF3, MIR21, PI3, HLA-G, ATR, GLS, MKI67, STX4, ETS2, CSH1, KLRD1, RASD1, CEBPE, TMEM132D, GADD45G, KLRC1, ID4, RRAS, BMP2, AK6, MYBL2, EIF2S1,
OCM2, IDH2, IFNA21, CDC7, PINX1, PLG, TGFBR2, OCM, STX1A, CSH2, SLC38A2, ORAI3, IL17A, RNGTT, E2F4, ADRB2, CTSL, CSF1R, EIF5A, MIF, MDH2, TNK2, TLR5, C19orf48P, PRDX3,
TMPO, MDH1, IFNA17, IFNGR1

Set: myeloma cell line
